Organism: Saccharomyces cerevisiae S288C
Source: Alliance of Genome Resources disease annotations
Evidence codes: IEA electronic annotation

Associated genes (1):
- CHD1 (chromatin-remodeling ATPase CHD1): implicated via orthology, IEA based on CHD2 (Hsa)

Disease: developmental and epileptic encephalopathy 94
A developmental and epileptic encephalopathy characterized by onset of multiple seizure types in the first few years of life and associated with poor prognosis and that has material basis in heterozygous mutation in the CHD2 gene on chromosome 15q26.
Identifier: DOID:0081325
Synonyms: CHD2-related disorder; DEE94
Parent terms: is a developmental and epileptic encephalopathy
